Organism: Rattus norvegicus
Source: Rat Genome Database Pathway Ontology annotations
Evidence codes: IDA direct assay; IMP mutant phenotype; ISO sequence orthology; TAS traceable author statement

Genes annotated directly (35):
- Adcy6 (adenylate cyclase 6): IDA PMID:15579502; IDA PMID:17010343; ISO PMID:18948702
- Rgs2 (regulator of G-protein signaling 2): ISO PMID:21303898
- Adcy5 (adenylate cyclase 5): IDA PMID:17010343; ISO PMID:18948702; ISO PMID:26468202
- Crhr1 (corticotropin releasing hormone receptor 1): ISO PMID:16484629
- Adcy3 (adenylate cyclase 3): ISO PMID:18948702
- Adcy7 (adenylate cyclase 7): ISO PMID:18948702
- Crhr2 (corticotropin releasing hormone receptor 2): ISO PMID:16484629
- Snx13 (sorting nexin 13): ISO PMID:17173929
- Gper1 (G protein-coupled estrogen receptor 1): ISO PMID:19767412
- Adcy2 (adenylate cyclase 2): ISO PMID:18948702
- Rgs9 (regulator of G-protein signaling 9): ISO PMID:21303898
- Drd5 (dopamine receptor D5): ISO PMID:21303898
- Mc2r (melanocortin 2 receptor): ISO PMID:20852827
- Gnal (G protein subunit alpha L): ISO PMID:24144882
- Avpr1b (arginine vasopressin receptor 1B): IDA PMID:19047484
- Adcy9 (adenylate cyclase 9): ISO PMID:18948702
- Adrb1 (adrenoceptor beta 1): TAS PMID:10577992
- Gcgr (glucagon receptor): IDA PMID:17010343
- Mc3r (melanocortin 3 receptor): ISO PMID:20852827
- Rgs7 (regulator of G-protein signaling 7): ISO PMID:21303898
- Adcy8 (adenylate cyclase 8): ISO PMID:18948702
- Rgs4 (regulator of G-protein signaling 4): ISO PMID:21303898
- Adrb2 (adrenoceptor beta 2): TAS PMID:10577992
- Drd1 (dopamine receptor D1): ISO PMID:21303898
- Mc4r (melanocortin 4 receptor): ISO PMID:20852827
- Adrb3 (adrenoceptor beta 3): ISO PMID:8011597
- Adcy4 (adenylate cyclase 4): ISO PMID:18948702
- Avpr2 (arginine vasopressin receptor 2): ISO PMID:14624682
- Mc5r (melanocortin 5 receptor): ISO PMID:20852827
- Rgs7bp (regulator of G-protein signaling 7 binding protein): ISO PMID:21303898
- Pth1r (parathyroid hormone 1 receptor): ISO PMID:19395963; ISO PMID:21777186
- Adcy1 (adenylate cyclase 1): ISO PMID:18948702
- Gnas (GNAS complex locus): IDA PMID:15297467; IDA PMID:15579502; IDA PMID:17010343; 3 more
- Lhcgr (luteinizing hormone/choriogonadotropin receptor): IDA PMID:8440169
- Mc1r (melanocortin 1 receptor): ISO PMID:20852827

Pathway: G protein mediated signaling pathway via Galphas family
Based on sequence similarity, the Galpha genes have been grouped into four classes. Exchange of GDP to GTP promoted through binding to receptors dissociates the heterotrimeric Galpa/beta/gamma complex. GTP-bound Galpha can then interact with downstream effectors. Lipid modification of Galpha regulates membrane localization and interactions with specific effectors.
Identifier: PW:0000227
Parent terms: is a heterotrimeric G protein mediated signaling pathway
